Relations of Homo sapiens PRKD1 in curated interaction databases, through Pathway Commons

PRKD1 interacts with ABCD3 (IntAct/BioGRID) [PMID 31980649]; ABL1 (HPRD) [PMID 12637538]; ACLY (IntAct/BioGRID) [PMID 31980649]; ACSL5 (IntAct/BioGRID) [PMID 31980649]; ADAP1 (BioGRID/HPRD) [PMID 12893243]; AKAP12 (IntAct/BioGRID) [PMID 31980649]; AKAP13 (BIND/BioGRID) [PMID 15383279]; ALDH1A3 (IntAct/BioGRID) [PMID 31980649]; ANXA5 (IntAct/BioGRID) [PMID 31980649]; AP3S1 (IntAct/BioGRID) [PMID 31980649]; APOBEC3F (IntAct/BioGRID) [PMID 31980649]; APRT (IntAct/BioGRID) [PMID 31980649]; AR (BioGRID) [PMID 32814769]; ARFIP1 (IntAct) [PMID 22981988]; ATF1 (BioGRID) [PMID 31980649]; ATP6V0A1 (IntAct/BioGRID) [PMID 31980649]; ATP6V1A (IntAct/BioGRID) [PMID 31980649]; BAD (BioGRID) [PMID 20179209]; BTK (BIND/BioGRID/HPRD) [PMID 10561498]; BTRC (BioGRID) [PMID 30619291]; C1QBP (IntAct/BioGRID/HPRD) [PMID 10831594]; C1orf35 (IntAct/BioGRID) [PMID 31980649]; CALM1 (IntAct/BioGRID) [PMID 31980649]; CALM2 (IntAct/BioGRID) [PMID 31980649]; CALM3 (IntAct/BioGRID) [PMID 31980649].
PRKD1 interacts with CAVIN3 (IntAct/BioGRID) [PMID 31980649]; CCAR2 (IntAct/BioGRID) [PMID 31980649]; CCP110 (IntAct/BioGRID) [PMID 31980649]; CDC37 (IntAct/BioGRID) [PMID 31980649]; CDH1 (IntAct) [PMID 176807, 15695390]; CDK5RAP2 (IntAct) [PMID 35709258]; CFTR (IntAct) [PMID 36012204]; CLIC1 (IntAct/BioGRID) [PMID 31980649]; CMPK1 (IntAct/BioGRID) [PMID 31980649]; COPS2 (BioGRID) [PMID 12628923]; COPS5 (BioGRID) [PMID 12628923]; COPS7A (BioGRID) [PMID 12628923]; COX4I1 (IntAct/BioGRID) [PMID 31980649]; COX6B1 (IntAct/BioGRID) [PMID 31980649]; COX6C (IntAct/BioGRID) [PMID 31980649]; CRIP1 (IntAct/BioGRID) [PMID 31980649]; CS (IntAct/BioGRID) [PMID 31980649]; CSDE1 (IntAct/BioGRID) [PMID 31980649]; CSNK1A1 (IntAct/BioGRID) [PMID 31980649]; CSNK1A1L (IntAct/BioGRID) [PMID 31980649]; DBN1 (IntAct/BioGRID) [PMID 31980649]; DDX21 (IntAct/BioGRID) [PMID 31980649]; DHX30 (IntAct/BioGRID) [PMID 31980649]; DISC1 (BioGRID) [PMID 33961781]; DSG2 (IntAct/BioGRID) [PMID 31980649].
PRKD1 interacts with DSP (IntAct/BioGRID) [PMID 31980649]; EFHD2 (IntAct/BioGRID) [PMID 31980649]; EGFR (HPRD) [PMID 10523301]; EIF1AX (IntAct/BioGRID) [PMID 31980649]; EIF1AY (IntAct/BioGRID) [PMID 31980649]; EPAS1 (HPRD) [PMID 17024177]; FAM83H (IntAct/BioGRID) [PMID 31980649]; FUCA1 (IntAct/BioGRID) [PMID 28514442, 33961781]; FUS (IntAct/BioGRID) [PMID 31980649]; FXR1 (IntAct/BioGRID) [PMID 31980649]; FXR2 (IntAct/BioGRID) [PMID 31980649]; G3BP1 (IntAct/BioGRID) [PMID 31980649]; GAN (BioGRID) [PMID 26460568]; GAR1 (IntAct/BioGRID) [PMID 31980649]; GART (IntAct/BioGRID) [PMID 31980649]; GCAT (IntAct/BioGRID) [PMID 31980649]; GDF15 (IntAct/BioGRID) [PMID 31980649]; GNAI1 (IntAct/BioGRID) [PMID 31980649]; GNAI2 (IntAct/BioGRID) [PMID 31980649]; GNB1 (IntAct/BioGRID) [PMID 31980649]; GNB2 (IntAct/BioGRID) [PMID 31980649]; GRIPAP1 (BioGRID) [PMID 33961781]; GTF2F1 (IntAct/BioGRID) [PMID 31980649]; HDAC5 (BioGRID/HPRD) [PMID 15367659, 15728188, 21081666, 26137861]; HDAC7 (BioGRID/HPRD) [PMID 15623513, 19029091].
PRKD1 interacts with HNRNPA2B1 (IntAct/BioGRID) [PMID 31980649]; HNRNPDL (IntAct/BioGRID) [PMID 31980649]; HNRNPL (BioGRID) [PMID 28611215]; HOXD11 (BioGRID) [PMID 33961781]; HSCB (IntAct/BioGRID) [PMID 28380382]; HSP90AA1 (BioGRID) [PMID 22939624]; HSP90AB1 (IntAct) [PMID 22939624]; HSPB1 (IntAct/BioGRID) [PMID 15728188, 31980649]; IBTK (BioGRID) [PMID 21482705]; IDH3G (BioGRID) [PMID 36736316]; IGF1R (BIND/HPRD) [PMID 11884618]; IMMT (IntAct/BioGRID) [PMID 31980649]; ITPR3 (IntAct/BioGRID) [PMID 31980649]; ITPRID2 (IntAct/BioGRID) [PMID 31980649]; IVNS1ABP (IntAct/BioGRID) [PMID 31980649]; JUN (BioGRID/HPRD) [PMID 11948398, 12628923]; KIDINS220 (HPRD) [PMID 10998417]; KLHDC10 (BioGRID) [PMID 33961781]; KRT27 (BioGRID) [PMID 33961781]; LAD1 (IntAct/BioGRID) [PMID 31980649]; LAMTOR3 (IntAct/BioGRID) [PMID 31980649]; LPIN2 (BioGRID) [PMID 33961781]; LTA4H (IntAct/BioGRID) [PMID 31980649]; MAPK13 (IntAct) [PMID 19135240]; MAPK8 (BioGRID/HPRD) [PMID 11948398].
PRKD1 interacts with MAPK9 (BioGRID/HPRD) [PMID 11948398]; MARK2 (IntAct/DIP) [PMID 19011111]; MAT2B (IntAct/BioGRID) [PMID 31980649]; MCM5 (IntAct/BioGRID) [PMID 31980649]; MCM7 (IntAct/BioGRID) [PMID 31980649]; MEPCE (IntAct/BioGRID) [PMID 31980649]; MGST3 (IntAct/BioGRID) [PMID 31980649]; MRPS22 (IntAct/BioGRID) [PMID 31980649]; MRTO4 (IntAct/BioGRID) [PMID 31980649]; MT-CO1 (IntAct/BioGRID) [PMID 31980649]; MT2A (IntAct/BioGRID/HPRD) [PMID 14550308]; MTMR14 (IntAct/BioGRID) [PMID 31980649]; MYO1B (IntAct/BioGRID) [PMID 31980649]; MYO1C (IntAct/BioGRID) [PMID 31980649]; MYO1D (IntAct/BioGRID) [PMID 31980649]; MYO5A (IntAct/BioGRID) [PMID 31980649]; MYO5C (IntAct/BioGRID) [PMID 31980649]; NHERF2 (IntAct/BioGRID) [PMID 27173435, 33961781]; NONO (IntAct/BioGRID) [PMID 31980649]; NOS1 (BioGRID) [PMID 24740233]; PER2 (BioGRID) [PMID 35122331]; PI4KB (BIND) [PMID 16100512]; PKM (IntAct) [PMID 24606918]; PKMYT1 (BioGRID) [PMID 33961781]; PKP3 (IntAct/BioGRID) [PMID 31980649].
PRKD1 interacts with PLAU (IntAct/BioGRID) [PMID 31980649]; PLCG1 (BioGRID/HPRD) [PMID 8885868]; PLCG2 (BioGRID/HPRD) [PMID 8885868]; PLEC (IntAct/BioGRID) [PMID 31980649]; PLEKHA4 (BioGRID) [PMID 31091453]; POP1 (IntAct/BioGRID) [PMID 31980649]; PPL (IntAct/BioGRID) [PMID 31980649]; PPM1B (IntAct/BioGRID) [PMID 31980649]; PPP1CA (IntAct/BioGRID) [PMID 31980649]; PPP1R14A (BioGRID/HPRD) [PMID 15003508]; PRKCE (BIND/IntAct/DIP/HPRD) [PMID 10092595, 12223477, 19011111]; PRKCH (BIND/HPRD) [PMID 10867018, 12223477]; PRKCZ (BioGRID) [PMID 31980649]; PRKD2 (BioGRID) [PMID 33961781, 35271311]; PRKD3 (IntAct/BioGRID) [PMID 32707033, 33961781, 35271311]; PRNP (IntAct/BioGRID) [PMID 31980649]; PRPS1 (IntAct/BioGRID) [PMID 31980649]; PRPS2 (IntAct/BioGRID) [PMID 31980649]; PRPSAP1 (IntAct/BioGRID) [PMID 31980649]; PRPSAP2 (IntAct/BioGRID) [PMID 31980649]; RACK1 (BIND/HPRD) [PMID 11884618]; RAP1A (BIND) [PMID 16111639]; RAPGEF1 (BIND) [PMID 16111639]; RBMXL2 (IntAct/BioGRID) [PMID 31980649]; RPL14 (IntAct/BioGRID) [PMID 31980649].
PRKD1 interacts with RPL18 (IntAct/BioGRID) [PMID 31980649]; RPL4 (IntAct/BioGRID) [PMID 31980649]; RPS21 (IntAct/BioGRID) [PMID 31980649]; RTCA (IntAct/BioGRID) [PMID 31980649]; SARS1 (IntAct/BioGRID) [PMID 31980649]; SFPQ (IntAct/BioGRID) [PMID 31980649]; SIX2 (IntAct/BioGRID) [PMID 28514442, 33961781]; SMPDL3B (IntAct/BioGRID) [PMID 31980649]; SNAI1 (BioGRID) [PMID 28892081]; SNX33 (BioGRID) [PMID 36736316]; SORD (IntAct/BioGRID) [PMID 31980649]; SPRY2 (BioGRID) [PMID 19458088]; SRC (HPRD) [PMID 12637538]; SRSF2 (IntAct/BioGRID) [PMID 31980649]; SVIL (IntAct/BioGRID) [PMID 31980649]; SYK (BioGRID/HPRD) [PMID 8885868]; TFAP2A (BioGRID) [PMID 18845787]; TJP2 (IntAct/BioGRID) [PMID 31980649, 33961781]; TK1 (IntAct/BioGRID) [PMID 31980649]; TMEM43 (IntAct/BioGRID) [PMID 31980649]; TOMM22 (IntAct/BioGRID) [PMID 31980649]; TP53 (BioGRID) [PMID 12628923]; TPM3 (IntAct/BioGRID) [PMID 31980649]; TRAP1 (IntAct/BioGRID) [PMID 31980649]; TRIM67 (BioGRID) [PMID 36215168].
PRKD1 interacts with TRIR (IntAct/BioGRID) [PMID 31980649]; TXNDC12 (IntAct/BioGRID) [PMID 31980649]; UBR4 (IntAct/BioGRID) [PMID 31980649]; UHRF1 (IntAct/BioGRID) [PMID 31980649]; UPF1 (IntAct/BioGRID) [PMID 31980649]; USP10 (IntAct/BioGRID) [PMID 31980649]; USP28 (BioGRID) [PMID 24623306]; USP9X (IntAct/BioGRID) [PMID 31980649]; USP9Y (IntAct/BioGRID) [PMID 31980649]; VARS1 (IntAct/BioGRID) [PMID 31980649]; YAP1 (IntAct/BioGRID) [PMID 27173435]; YES1 (IntAct/BioGRID) [PMID 31980649]; YWHAE (IntAct/BioGRID) [PMID 31980649, 35271311]; YWHAG (IntAct/BioGRID) [PMID 31980649]; YWHAH (IntAct/BioGRID) [PMID 31980649]; YWHAQ (IntAct/BioGRID/HPRD) [PMID 10092600, 10831594, 31980649]; YWHAZ (IntAct/BioGRID) [PMID 12893243, 31980649, 35271311]; ZNF777 (BioGRID) [PMID 33961781]; ZYX (IntAct/BioGRID) [PMID 31980649].